Organism: Gallus gallus
Source: miRDB v6.0
Method: targets predicted by MirTarget, scored from 50 to 100; a score above 80 is most likely real

Predicted targets, score 80 to 90 (30):
ARHGAP33L2, C12orf75, CBP8X1, CNOT1, EIF6, GABBR2, GAD2, GCC2, GPR137C, HMG20A, IFNGR1, KLHL2, MAN1C1, MAP2, MKL2, MRRF, MYCBP2, NCAPG2, PDE8B, PRKAB1, RANGAP1, RAP2A, RIMS1, RRAS, SEMA6D,
SMYD3, SOX5, STAMBPL1, TNRC6C, UGCG

Predicted targets, score 90 to 100 (9):
- TIMM8A (translocase of inner mitochondrial membrane 8A)
- ENDOD1 (endonuclease domain containing 1)
- KIF1B (kinesin family member 1B)
- COL6A3 (collagen type VI alpha 3 chain)
- NPAS2 (neuronal PAS domain protein 2)
- UBE2D3 (ubiquitin conjugating enzyme E2 D3)
- TUBB (tubulin beta class I)
- BLMH (bleomycin hydrolase)
- YWHAZ (tyrosine 3-monooxygenase/tryptophan 5-monooxygenase activation protein zeta)

Transcript models since retired from RefSeq, score 80 or more (45):
- XM_015291947
- XM_015277684
- XM_015286389
- XM_015294275
- XM_015284771
- XM_015284767
- XM_015294276
- XM_015291945
- XM_015284787
- XM_015284774
- XM_015284768
- XM_015284776
- XM_015294271
- XM_004940442
- XM_015291937
- XM_015277279
- XM_015291942
- XM_015300112
- XM_015284779
- XM_015291940
- XM_015284770
- XM_015277234
- XM_015294274
- XM_416948
- XM_015279338
- XM_015284784
- XM_015291943
- XM_015284780
- XM_015291941
- XM_015287398
- XM_015284781
- XM_415108
- XM_015284765
- XM_015284782
- XM_015291140
- XM_015295103
- XM_015284766
- XM_015291944
- XM_015284773
- XM_015284769
- XM_004936967
- XM_015284777
- XM_004945071
- XM_015278929
- XM_004940439

microRNA: gga-miR-7466-5p
